Organism: Homo sapiens
Source: miEAA, GO Annotations indirect mature

microRNAs (7):
hsa-let-7b-5p, hsa-miR-124-3p, hsa-miR-148b-3p, hsa-miR-191-5p, hsa-miR-30e-5p, hsa-miR-34a-5p, hsa-miR-373-3p

microRNA set: ribose-5-phosphate isomerase activity (GO:0004751)
